# GO0000724 double strand break repair via homologous recombination

Organism: Mus musculus
Source: miEAA, miRWalk GO mature

microRNAs (13):
mmu-miR-149-5p, mmu-miR-15a-5p, mmu-miR-17-5p, mmu-miR-181a-5p, mmu-miR-24-3p, mmu-miR-29a-3p, mmu-miR-29b-3p, mmu-miR-29c-3p, mmu-miR-30e-5p, mmu-miR-324-3p, mmu-miR-340-5p, mmu-miR-34b-5p, mmu-miR-541-5p
